methylmalonic acidemia and homocysteinemia cblX type
Homo sapiens, Alliance of Genome Resources disease annotations

A methylmalonic acidemia characterized by onset in infancy of severely delayed psychomotor development, failure to thrive, intellectual disability, and intractable epilepsy that has material basis in hemizygous or homozygous mutation in the HCFC1 gene on chromosome Xq28.

Identifier: DOID:0111814
Synonyms: combined defect in adenosylcobalamin and methylcobalamin synthesis, type cblX; HCFC1-RELATED CONDITION; MAXCX; METHYLMALONIC ACIDEMIA WITH HOMOCYSTINURIA, TYPE CBLX; methylmalonic aciduria with homocystinuria, type cblX; MRX3
Parent terms: is a X-linked recessive disease; is a Methylmalonic Aciduria and Homocystinuria; is a X-Linked Intellectual Developmental Disorders
Evidence codes: IAGP association of genotype and phenotype; IEA electronic annotation

Associated genes (1):
- HCFC1 (host cell factor C1): implicated via orthology, IEA based on Hcfc1 (Mmu) | implicated, IAGP
